# cortex of cerebellar hemisphere

Organism: Mus musculus (genes given as human orthologs)
Source: Harmonizome dataset Allen Brain Atlas Adult Mouse Brain Tissue Gene Expression Profiles
Set type: tissue
Association: gene-tissue associations by differential expression of gene across tissues
Measurement: gene expression by in situ hybridization

High expression (1435):
ATXN7L1, GALR3, FNDC10, AMELY, CD6, TBL1X, TATDN2, KCNK10, IGLON5, CD300A, SNAI2, SRGAP2, SP7, ELAVL3, NFIA, TMEM174, MYBPC3, TCOF1, ST8SIA6, FGF14, LNX2, STK10, GDNF, PAGR1, CD37,
RUNDC3B, CXXC5, RPS6KA1, NUMB, WSCD2, FABP2, STAP2, SSU72, SPHK2, TEX13A, GPR137C, MYOG, GFM2, NHERF1, CCDC33, HECTD4, ALG3, PRX, POU5F1, SLC9A5, RASAL3, FOXP3, POLR3GL, ZNF710, FKBP5,
ZBTB46, ZNF717, INSM1, SEC14L2, FERRY3, ARHGAP33, PPP1R10, PLCH2, NFATC4, TMEM91, FCGR1A, SYBU, MYADM, PLA2G2F, PELP1, ISX, SIK2, MMP25, ZNF219, TMEM177, COMMD7, LRRC32, PLA2G2E, MYOD1, LURAP1,
H1-0, ZIC2, BHLHA9, MESP2, PCDHGA8, RNF43, FUNDC2, THOC2, PYCR1, SH2D1B, DCTN1, RBM20, PHACTR3, RAPGEF4, SPTB, SOX30, SMARCD2, NCKAP5, GPRC5C, ANXA6, ECE1, PIM1, SNAI1, GFY, SPATA31G1,
ASPH, WRAP53, ZMIZ1, HOXC13, AVEN, UNK, PDX1, RPGRIP1, SMARCD1, CRTAM, TMEM132A, PLA2G5, RGL3, PTPRB, PCDHGA5, NFE2, MNAT1, CREB3L4, MORC2, INPP5B, PEX10, CDH15, PARP6, PRR29, ITFG2,
CA4, SYT12, AHR, PWWP2A, CRTC1, PATL1, ARFGAP1, SKI, DNAJC12, CDK5R2, VMAC, RAI2, DRC5, NFIC, PHF8, ATN1, SUSD6, ANKRD53, MTUS1, A4GNT, TMC8, GID8, TPST2, AMER3, KY,
ZHX3, PSEN2, ASRGL1, CRTC2, SLC25A16, NKAIN1, ZNF687, TIGD5, MID1IP1, SLC16A11, PROKR1, XYLB, GIT2, GPR33, PLAG1, DGKK, NBR1, SSH2, ANKRD52, TMEM145, TMEM154, SLC7A8, RSPH6A, LALBA, SUZ12,
PPP1R15B, RPP25L, EXPH5, AMBRA1, ST8SIA2, CCNI, PIWIL1, MPP7, ODF2, CPSF7, MAN2A2, TCF20, MYL1, FOXH1, SMG1, CELF4, DIDO1, GAL3ST3, ARHGAP26, ITCH, DVL2, HELZ, TAF1C, CLEC16A, PLEKHG6,
ANKRD42, IL2RB, APEX2, TBX10, AKT2, BANF1, MARCHF4, TMEM266, ACKR1, CARD6, PCDHGB4, UBN2, PSORS1C2, TOR3A, NOBOX, PCDHGC3, RAB21, CNKSR3, WNT3, TMC5, CNOT3, ADAM11, UBL7, SIKE1, WDR82,
LRRTM3, CBLB, SHPRH, JMJD1C, ST3GAL2, ERC1, ARL11, MAX, STK17B, OR51B6, FRS2, POLR1B, PTPN21, SRI, CIRSR, ZNF583, KAT6A, TIPE2, DELE1, CDC42EP4, CBLN3, PNPLA3, FOXA2, GOPC, PTPRR,
DNM3, ZNF12, HIF3A, SOX14, PLA2G4D, TNC, RAB43, GALNT13, SMOX, DOT1L, AIG1, SAMD8, TREH, SNRK, TAS2R14, SIX2, CDCA5, FAM167A, VPS9D1, CHD7, XKR7, AIFM3, COA5, CDC42EP1, HEPACAM,
ZFP82, PPP6R2, PLXDC1, TRIM3, NAV2, ZNF641, ETV4, ENDOV, CCND1, MTCH2, TFAP2B, BOC, GSAP, CCNT2, TMEM89, PSCA, SOWAHB, ADAMTS12, SETD2, FAM117A, SLC35C1, CHD8, P2RY6, RGMA, WNK2,
COL18A1, PRDM16, DGKD, PCED1A, POU2AF2, HOXC5, GNG13, PSPC1, CYBB, PCDHGA4, FSD2, PEPD, HOXD1, ACSBG1, TSPAN9, SEBOX, ZNF282, CEP72, CMKLR1, KCNC1, FGD3, PTPN22, STX1B, FGF7, C19orf67,
IBTK, ISY1-RAB43, TBC1D22B, OTOG, ETV1, DMRTC2, LIN7A, ALS2, MED12, PMM2, DUSP5, NEUROD2, ZBTB44, CELSR1, MEGF10, ARFRP1, ZNF322, SHANK3, SERTAD2, TEP1, SMC6, CABP5, DPF3, ADCK2, GRID2,
KLF4, LGI4, PALM, EFHB, PPM1B, HOXB9, RALY, INPP5E, GOLGA7B, PRKX, VPS37D, KHNYN, CAMKK2, PBX2, FOXD3, ZNF846, METAP2, HERPUD2, PLPP6, PCGF2, UNC119B, KIF13B, VPS13B, SLC9A3, VSIG4,
PCP2, MTSS1, PRAG1, RPRD2, PIK3R3, ROBO3, CABLES1, PTPRM, HEG1, SAP130, PCDHGB6, ARK2N, GATA4, CNOT4, PCDHGA7, CDH18, IL16, PCCB, E2F7, KCNT1, SAXO5, CYP4A22, MPZL1, PLEKHO2, SYNDIG1,
SYNE1, TUSC2, TRMO, ROR2, E2F3, ARHGAP31, ELOVL4, GDPD1, EMC10, SDF2L1, EEF1AKMT1, DUSP9, TTLL5, STK32B, RPRD1B, PLEKHD1, SERPINB9, CHN2, LHX1, STRC, ZNF608, TMEM230, TRIOBP, BRD10, SRRT,
TJP2, GPR63, TEX261, SEPTIN2, IGF2BP2, EXOC3L2, SLC25A19, TRIL, FOSL1, PAXBP1, GAREM2, MST1R, FZD7, SNED1, ATP2A3, ABL1, RRP1B, BTG1, SLC1A6, CHERP, C6orf136, GPC6, TMEM41A, IRF2BP1, NEUROD1,
SFTPA1, DZIP3, TMEM243, BDKRB1, KLHL3, ALOX5AP, LHPP, FMOD, OPN3, CDK16, HDAC8, NUMA1, TNFRSF13B, TBX4, KCTD12, FOXN4, RIMS2, MPIG6B, EBF1, ANKRD40, THEM4, GRIN2C, ARAP1, GSKIP, TFF1,
BRD2, FSHR, SOS1, CEP76, INPP4A, KATNB1, FKRP, VPS36, GPBAR1, POU2F1, HOPX, MIA3, WDR36, CCL3L3, NDUFB7, SLC35D4, TIMP4, PTPRZ1, POGK, MYADML2, GPR142, CBLN1, SLC41A3, HIPK1, PLCB3,
XAB2, LMNB2, LOC100507656, GABRA6, SPRY3, FAM107B, RDH11, ATF5, ECM2, KIT, BRPF1, GSTM2, MPEG1, BRMS1, GOLGA1, SLC4A4, SLC20A2, PRPF38B, KITLG, RNF182, PIEZO1, KIRREL3, MMP24, SPHKAP, ASIC1,
CALHM2, HEATR5B, P2RY13, BCAR1, IL25, INSM2, RAD9A, RCOR2, HIPK2, ZDHHC14, GABPB2, TTC28, TRIM29, CNR1, SLC66A2, GCM1, PPM1D, SRCAP, PCSK6, MUC6, PITPNM1, WASF2, SDR9C7, EMC7, STMN2,
MS4A1, LIMD2, GATAD2A, HBEGF, ARHGAP5, RBFA, CDIN1, PDE5A, DAO, GALE, RETREG3, PTPN9, PIGS, GJA5, GDF10, TGIF2, VGLL3, FAR2, VASN, WWC2, ZFP36L1, MPP3, CYTH3, IRF5, CYP2C8,
SELENON, MALT1, LGR4, TOLLIP, NLRP10, HEY2, UCMA, TMEM109, GRM4, SLC12A3, HOMER3, FNBP1, HPS4, CCDC171, IMPDH1, TKT, KCNJ9, ABLIM1, RASA3, PSD2, IQGAP3, LAMTOR1, RHOD, CD200R1L, GLDC,
PI16, TLX3, HNRNPM, KHSRP, MLLT6, TKFC, PCBP4, SPATC1, VPS33A, NT5M, UPK2, EHD2, TNFSF12, CNIH4, CASQ2, TMEM225, UBASH3B, LYAR, APPL2, CEP295NL, RHBDL3, TMEM59L, TMEM37, TRPC3, AADACL4,
CUL3, GRIK2, PAPPA2, HOXD3, STRN3, SNRNP200, SFXN5, POLE4, PDP2, NPPC, HHEX, TIE1, FAM107A, NOL10, CDKN1B, WIPI1, PTCHD4, RNF19B, NABP2, GLIPR1L2, CCNK, RTEL1, CTBP2, RELN, NXPH3,
WASF3, FOXP4, FXN, HEYL, TMEM120A, THRAP3, CASR, STOM, TREML1, EDNRB, KLF3, SYVN1, RIMS1, NAT8B, PCDHAC2, PCGF1, CDK5RAP2, ITPRIPL2, NEURL1, CDH22, RUNX1T1, DAB1, MROH9, NEK2, POLR3K,
DAP, WIZ, LXN, SLC22A4, TMEM100, CXCR1, LCAT, ADGRF2P, PHACTR4, STXBP5L, GSTM5, CKAP4, ZNF488, GIPC2, PRKG1, SMARCC2, CIZ1, ZRANB1, SPATA3, METRN, FOXO3, TTLL4, DMRTB1, PXK, HEY1,
CALB2, ZC3H4, ZP1, SON, CCPG1, POP4, DIPK2A, PAX6, SPRY4, PEX13, CNTFR, CATSPER1, ZNF473, HK2, PCDHGA1, AFF1, ZC3H12A, B3GALNT2, ANAPC11, KRTAP13-2, CORO2B, DVL3, KDM5C, PGGT1B, ETS1,
SYNE2, RUBCN, PHLDB1, CDC42BPA, PTGIR, DNAL4, MTG2, ABRAXAS1, RHOJ, TAFA3, PITPNM3, HTRA1, PODNL1, SLC36A3, LMX1A, HPCAL1, B3GNT5, ATP6V0D2, KLHL30, UPK1A, KANK2, USP36, ADAMTS4, SH2D4B, ICMT,
KNDC1, USP24, CEP126, TTPA, ZNF445, DGKZ, PPDPF, KCTD2, KRT84, GLI1, ROMO1, ZHX2, NREP, SESTD1, CCDC92, ZCCHC8, THAP12, ATL2, PTAR1, DUSP10, SEC61A1, C12orf42, CILK1, YKT6, CHST4,
SHPK, SOX6, DDX31, LFNG, PRRG1, KCNK4, NUP107, THAP11, NTN1, PFKFB4, LPAR2, ZNF316, C15orf61, EPB41L1, PHF3, SNRNP40, KCNIP4, MLPH, PAN2, NFIX, TSPAN11, TP53I11, CFL1, LRIG1, PTGIS,
SCNM1, POU4F2, ATXN7, GAPT, NFE2L3, SMC3, PAQR6, MCC, MTCL1, SLC25A18, PHC2, TTLL3, PPP2R5B, YPEL2, RGS3, CHRND, CYP4F12, ACOT2, GCM2, PKP3, ROBO4, PAX2, CLCN1, CCL13, TM6SF1,
CIB4, KIF13A, FOXK2, NUMBL, ZNF865, XKR5, PREX2, GTF2H4, CALHM6, APH1B, CD28, SLC1A3, INSIG2, OLR1, CADM3, ZIC1, STAC, ZC3H12B, MLEC, RBMX, SH3GL1, DPP6, MAMDC2, FANCG, SH2B1,
KCNIP1, PUM2, ZNF202, PROK2, CREG1, TXLNB, GPAM, XRCC1, PPP6R1, SSC5D, PPP1R17, BCL6, CTDSP1, C1orf21, CA5B, CXCL14, ECHDC1, RFX4, NMNAT1, LRCH1, RAB4A, NRTN, PIWIL4, MDK, CERK,
CBLL1, HES3, TMEM108, NAA30, CCR8, COX6B2, H4C16, MS4A13, CAPN15, COL27A1, SCYL2, RXYLT1, HIC1, SAXO2, MYBPC1, SH3GL2, SVIL, PHF10, NPAS3, RO60, MRPS25, A2M, LDB1, ERRFI1, RHBDF1,
GPR132, SEPTIN3, CCDC137, MICALL1, CTRB2, VWA5B1, ZDHHC6, ATP2B3, USP28, ARAP3, KCNA10, ABCG1, PPFIA1, VAMP7, TBCCD1, CNBP, DNASE2B, ARHGEF37, RMDN3, IWS1, PRM3, ASTN2, TMEM47, DHTKD1, LIMD1,
CSE1L, RAB5B, LEMD2, ZNF521, IFTAP, PRSS57, HSD11B1, XCR1, HOXA3, CRHR1, PLXNB2, RAD21, OR1N2, RIMS3, KRT27, CBFA2T3, NOTCH1, MFSD11, ITGB1BP1, PIGK, LGR6, LY6G6C, LUZP2, RMND5A, CNPPD1,
EN2, TBX3, DENND4C, KCNN3, MYO10, NYAP2, SAPCD2, C8orf76, SLC6A1, MNT, MINDY2, JARID2, HTR1B, RAMP2, SLC6A17, ARHGEF26, MPV17L2, FGF1, KLF5, COA4, TMEM151B, NWD1, SMC1B, BIRC2, SPATA21,
AGFG2, GM2A, PCDHGA9, NCK1, ZBTB22, FOXF2, MUTYH, SLC35D1, HTR5A, THOC7, ZFPM2, AP1AR, SP6, SLCO4A1, SIL1, PRUNE2, CA7, PDE9A, RNF181, KCNK13, TERT, PCDHGB7, ST6GALNAC4, EVA1C, PDHX,
TSLIG3A, TNS3, IZUMO1R, TEX2, SNAPC4, DHRS3, IFFO1, SFXN4, TSPAN15, SACK1A, C9orf78, PTPN2, SDC3, COX11, NUP188, OTUD7B, ZNF598, PES1, SCN2B, LRP8, GOLPH3, PRDM14, RPS6KB2, ANKDD1B, PDCL,
PREX1, SCNN1B, RPH3A, MAZ, GPR37L1, CBX6, MSN, CNTN6, RCVRN, JUP, PPP1R18, UBE2L3, RCAN3, TRIR, CADPS2, STK36, CWF19L2, BLK, SH3BP1, GPR180, LHX5, FAM78B, KCNA6, SMIM24, NR1I2,
GTF3C4, ARHGEF19, OR51E1, SLC13A4, GTF2H2, EPN3, STAG1, IFNGR2, VIM, GATA5, RBM39, SVEP1, G6PD, SERINC2, HOXD12, EPHA2, QRFP, MYORG, ZWILCH, INTS11, TNFRSF1A, BUD13, PIP5K1C, IL13, AGBL5,
DEGS1, LAPTM4B, RBM8A, DEPDC5, RLIG1, ARHGAP20, PTPRC, PLA2G7, TESC, BTBD3, RGS8, RAB3D, RAPGEFL1, TXNL4B, LRCH4, GIPR, LINGO3, ARRB1, POMC, HS3ST1, DIRAS2, ICOS, ANKLE2, HK3, PLA2G4E,
NUP62, PRSS33, LRRFIP1, GNAQ, SHISA6, CPM, TMT1B, TCF4, GLDN, RORA, SPSB1, ADAMTSL1, LPCAT3, TXNDC15, PAG1, ZC3H18, KDM7A, LSMEM1, MORC4, ANO9, TBC1D7, PHTF2, DPY19L3, ORAI3, SLCO5A1,
ZNF317, CD248, CRKL, RNH1, SLC6A6, RYK, STRIP2, SUN1, SAMD14, CITED2, ADPRHL1, SOBP, LYPLA2, MEGF11, PCDHGB2, COL5A1, DDX46, SYNPO, ZNF775, HYLS1, CCDC63, ITGA6, SOS2, INPP1, TAF7L,
SRL, NTM, OXGR1, JAGN1, RAB10, CERCAM, ATP4B, C20orf173, ABHD3, APAF1, PLCB4, TEAD1, POLR2E, PLTP, DUS3L, SLC7A10, HMX2, GRIA4, RAB20, PXN, MIDN, C8A, XKR8, HIF1A, FAAP100,
UBTF, RTTN, MRPL55, RFTN2, MEF2D, TMEM86A, DHX33, PSIP1, ITGA3, MAPKAPK2, ARHGAP21, GDF2, LCP1, ASGR1, SLC25A42, TRAF3IP3, ARHGDIB, TOM1L1, ASB2, TSPAN31, ALPK2, CCDC28B, FITM1, YIF1B, ZCCHC4,
SH3RF2, GNA13, ADISSP, TLE3, TRAPPC6A, ACER1, ESAM, SGCG, PTCHD1, VAMP3, CTHRC1, SELENOS, CTNNA2, GMIP, UBR7, CNPY1, SCRN1, CCDC9, DTD2, SSH1, SHISA2, CIMIP2B, SCNN1A, ATP1B2, HCFC1R1,
ARMH4, PLCZ1, STK35, MRPL9, STYK1, MYBL2, PIK3R6, LRRC20, FZD1, KRT40, GPR20, SRRM4, UNC13D, WHRN, RICTOR, CCDC169, LRRC18, THSD7A, ADORA2B, KIF16B, SUMO2, HERC3, KCTD18, ARAP2, FIZ1,
P2RX4, IER3IP1, DTX1, BARHL2, PAPSS2, MYCT1, MAPKAPK3, HCN4, TLNRD1, TMEM150B, BRF1, FDXR, JPH4, DYNLRB2, LDLRAD3, MEX3A, AUTS2, ZNF292, ZBTB4, GPD1, MRGPRF, CGRRF1, GARIN5B, CXCR5, ALKBH4,
CSDC2, DEF8, USP49, PPP1R16B, CHML, INCENP, TRIO, USPL1, CLDN5, MRTFB, FAM234A, CLN6, RYR1, TST, SMAGP, DHRS4, CXCR3, KRT39, SPATA46, ATP13A4, PAX1, DIPK1B, ZNF346, RIC1, MRC2,
EEPD1, MRPL17, MEN1, HBP1, PIN1, ROCK1, JRKL, BOLA3, CPPED1, RASGRP4, KMT2C, ZFAND4, MFAP3L, PCDHGA2, GPR149, CDT1, LGR5, DCTN5, TOMM40L, ZNF777, CAMK2B, YIPF3, INPP5A, GUCA1B, HSF1,
TAX1BP3, GNAO1, MEAF6, EXOC6B, CACTIN, NRG2, DKK4, CYTL1, PAK2, ZBTB42, TAS2R40, PON3, RNASEH1, REC8, SUCNR1, MAP7D1, ANTXRL, CACFD1, DOCK9, SYTL3, RTL4, PAX3, RNF25, RPS6KA5, RNF185,
KRT4, SP110, TRIM25, PRKAG3, PSD3, MYH14, BFAR, LPAR4, RPTOR, FAP, MON1B, CLDND1, STK11, KDM6A, MYPOP, LRRC52, AQP4, LRRC39, TUBGCP4, PPP2R2C, SNX24, DBI, FOXK1, PLEKHO1, IER3,
FURIN, GDF11, GRM1, RPSA, MITD1, BNIP5, SOWAHD, SPAM1, THEMIS, IRGM, DNAJC3, BMAL1, UEVLD, APOL2, TAS1R1, ZDHHC18, IGFALS, DTNA, MLLT1, NPR1, HTRA3, RBBP4, GRXCR2, TRIB1, PHF5A,
B9D2, TPK1, HSPA12B, FGF6, ADCY4, WDR76, KRT35, RASSF3, NOTUM, GLG1, LATS2, C21orf91, EFR3A, COX4I2, ZFAND5, FAHD1, AAAS, POU3F4, ATF7IP, HIPK3, SLC12A4, SAMD4B, ELOVL2, KLHL31, RAB5IF,
SLC25A46, DHRS7B, DNALI1, CIC, RS1, ABCA8, CIPC, L3MBTL3, PHACTR2, JSRP1

Low expression (192):
FSTL5, OR7C1, SLF1, NEIL2, HAUS6, MTAP, KCNJ2, ZNF394, DNAJB9, SNX8, SNAPC2, DCLRE1C, MKRN2OS, MEOX2, SLC5A12, ADSS2, AGR2, CWH43, FZD6, IL22RA1, DEDD, NCAPG2, TSHR, PTGS1, ZBTB1,
MYOT, CFAP20DC, OPRM1, PYGL, ESR1, GPR55, HMX1, RPL27A, DUSP19, CHIC2, MAK, TLR2, NR2E1, PTPN11, ZSWIM6, COX15, ATG5, ZNF511, LTA4H, ZSCAN21, IGBP1, TBC1D14, WDR35, ADCK1, AMHR2,
UBE2N, SLC22A24, STXBP6, NTPCR, MVK, GPR82, ARF5, SHOC2, NME5, BLVRA, VN1R4, CACNB3, IRX3, GC, KCNG2, PPIA, ATP5MF, LRRC7, FDPS, SIPA1L2, MB, ERH, OR4K5, CHRNA2, NKAPD1,
TPPP, PCDH11X, TSEN34, BTRC, DMTN, SLC35F2, TNF, PTP4A2, KEAP1, RPS16, SMURF1, ICA1L, MYCBP2, TCEAL6, SEC61A2, ROBO1, CHSY3, IDS, OR13C8, FAM171B, TP53, PSMA7, RNASE9, COX19, EIF3D,
GK2, TRERF1, SLC22A17, CPXM1, SNCA, APC, PTPRN, LSS, TRO, PDGFC, AP2M1, TDRD7, ZNF226, SRD5A1, CAPN7, CDK9, RPS23, IPO4, NRP1, ZMYND15, AMOTL1, RMDN1, DYNLL1, RGS4, TMTC4,
THAP4, IFT74, GMPR, FAM3C, AKAP11, GTPBP4, NOD1, SIGIRR, OPRL1, TOX3, HMGB4, TMEM179, TCEAL9, TNFAIP6, SOX11, LENG9, NRSN1, SNAPC1, SEC31A, CNIH3, MAPK8IP3, ASB7, MYL4, ZNF354B, CACNA1B,
MOB1A, FCRL5, MARCKSL1, BPIFB6, TUBB2A, ANKRA2, FTO, BMPR2, SLC17A8, XPR1, TRAK2, EVL, EHF, STX7, UCHL1, ARHGAP27, LRP3, CHRNA7, TP53BP1, MED11, PAM, PLD3, GPRASP3, SLC39A11, HSPH1,
RGS17, CPA4, JAM3, MOSPD3, ZNF773, CCDC124, MSL3, RPL8, RALYL, DSG4, ANO4, GALNS, CPNE4, NOL6, BUB1B, TTC27, CACNA2D1
